Organism: Homo sapiens
Source: miEAA, miRWalk GO mature

microRNAs (199):
hsa-let-7a-5p, hsa-let-7b-5p, hsa-let-7c, hsa-let-7c-5p, hsa-let-7d-5p, hsa-let-7e-5p, hsa-let-7f-5p, hsa-let-7i, hsa-miR-1-3p, hsa-miR-100-5p, hsa-miR-101-3p, hsa-miR-101-5p, hsa-miR-103a-3p, hsa-miR-106a-5p, hsa-miR-106b-3p, hsa-miR-106b-5p, hsa-miR-107, hsa-miR-10a-5p, hsa-miR-10b-5p, hsa-miR-1180-3p, hsa-miR-122-5p, hsa-miR-1226-3p, hsa-miR-1226-5p, hsa-miR-1229-3p, hsa-miR-124-3p,
hsa-miR-125a-5p, hsa-miR-125b-5p, hsa-miR-126-3p, hsa-miR-1260b, hsa-miR-128-3p, hsa-miR-1296-5p, hsa-miR-1301-3p, hsa-miR-1307-3p, hsa-miR-130a-3p, hsa-miR-130b-3p, hsa-miR-130b-5p, hsa-miR-132-3p, hsa-miR-133b, hsa-miR-138-5p, hsa-miR-140-3p, hsa-miR-140-5p, hsa-miR-141-3p, hsa-miR-142-3p, hsa-miR-143-3p, hsa-miR-144-3p, hsa-miR-145-5p, hsa-miR-146a-5p, hsa-miR-146b-5p, hsa-miR-148a-3p, hsa-miR-148b-3p,
hsa-miR-149-3p, hsa-miR-149-5p, hsa-miR-151a-3p, hsa-miR-155-3p, hsa-miR-155-5p, hsa-miR-15a-5p, hsa-miR-15b-5p, hsa-miR-16-5p, hsa-miR-17-3p, hsa-miR-17-5p, hsa-miR-181a-5p, hsa-miR-181b-5p, hsa-miR-182-5p, hsa-miR-183-5p, hsa-miR-184, hsa-miR-185-5p, hsa-miR-186-5p, hsa-miR-18a-3p, hsa-miR-18a-5p, hsa-miR-191-5p, hsa-miR-192-5p, hsa-miR-193a-3p, hsa-miR-193b-3p, hsa-miR-194-5p, hsa-miR-195-5p,
hsa-miR-196a-5p, hsa-miR-196b-5p, hsa-miR-197-3p, hsa-miR-199a-3p, hsa-miR-199a-5p, hsa-miR-199b-5p, hsa-miR-19a-3p, hsa-miR-19b-3p, hsa-miR-200a-3p, hsa-miR-200c-3p, hsa-miR-204-5p, hsa-miR-205-5p, hsa-miR-20a-5p, hsa-miR-20b-5p, hsa-miR-21-5p, hsa-miR-210-3p, hsa-miR-214-3p, hsa-miR-215-5p, hsa-miR-216b-5p, hsa-miR-218-5p, hsa-miR-22-3p, hsa-miR-221-3p, hsa-miR-222-3p, hsa-miR-23b-3p, hsa-miR-24-2-5p,
hsa-miR-24-3p, hsa-miR-25-3p, hsa-miR-26a-5p, hsa-miR-26b-5p, hsa-miR-27a-3p, hsa-miR-28-5p, hsa-miR-296-3p, hsa-miR-296-5p, hsa-miR-29a-3p, hsa-miR-29b-3p, hsa-miR-29c-3p, hsa-miR-301a-3p, hsa-miR-302a-3p, hsa-miR-302b-3p, hsa-miR-302c-3p, hsa-miR-302d-3p, hsa-miR-30a-5p, hsa-miR-30b-5p, hsa-miR-30c-1-3p, hsa-miR-30c-5p, hsa-mir-31, hsa-miR-31-5p, hsa-miR-3144-3p, hsa-miR-32-5p, hsa-miR-320a-3p,
hsa-miR-320c, hsa-miR-324-3p, hsa-miR-324-5p, hsa-miR-328-3p, hsa-miR-330-3p, hsa-miR-330-5p, hsa-miR-331-3p, hsa-miR-335-5p, hsa-miR-337-3p, hsa-miR-339-5p, hsa-miR-33a-5p, hsa-miR-340-5p, hsa-miR-346, hsa-miR-34a-5p, hsa-miR-361-5p, hsa-miR-365a-3p, hsa-miR-370-3p, hsa-miR-372-3p, hsa-miR-373-3p, hsa-miR-374a-5p, hsa-miR-374b-5p, hsa-miR-375-3p, hsa-miR-376a-3p, hsa-miR-376a-5p, hsa-miR-377-3p,
hsa-miR-378a-3p, hsa-miR-378a-5p, hsa-miR-421, hsa-miR-423-3p, hsa-miR-423-5p, hsa-miR-424-5p, hsa-miR-425-3p, hsa-miR-425-5p, hsa-miR-450a-1-3p, hsa-miR-451a, hsa-miR-454-3p, hsa-miR-455-3p, hsa-miR-484, hsa-miR-497-5p, hsa-miR-500a-3p, hsa-miR-503-5p, hsa-miR-505-3p, hsa-miR-505-5p, hsa-miR-519d-3p, hsa-miR-520b-3p, hsa-miR-532-3p, hsa-miR-542-3p, hsa-miR-550a-5p, hsa-miR-584-5p, hsa-miR-590-3p,
hsa-miR-615-3p, hsa-miR-625-5p, hsa-miR-652-3p, hsa-miR-7-5p, hsa-miR-708-5p, hsa-miR-744-5p, hsa-miR-760, hsa-miR-766-3p, hsa-miR-769-5p, hsa-miR-874-3p, hsa-miR-877-3p, hsa-miR-877-5p, hsa-miR-9-5p, hsa-miR-92a-1-5p, hsa-miR-92a-3p, hsa-miR-92b-3p, hsa-miR-93-3p, hsa-miR-93-5p, hsa-miR-940, hsa-miR-941, hsa-miR-96-5p, hsa-miR-98-5p, hsa-miR-99a-5p, hsa-miR-99b-5p

microRNA set: GO0004674 protein serine threonine kinase activity
